# ZNF671 (zinc finger protein 671)

Organism: Homo sapiens
Source: ChEA3 tissue library, cervix
Content: genes co-expressed with the factor in samples of this tissue

Co-expressed genes (300):
RP11-401E5.2, TNNT3, DNAH10, RP11-379B18.1, BEND5, GPX6, RP11-290L7.3, ADORA3, MS4A3, CEACAM4, C12orf56, RP11-321A17.3, RPL30P4, RP11-558F24.2, TOMM20P2, HMGB1P17, NAPSB, RP11-320A16.1, RPL23AP72, RPS3AP14, RP11-428L21.2, RP11-793K1.1, SPRR2B, RP11-289K10.1, RP11-509M23.1,
RPL23AP83, C1orf87, KIR2DS1, RPL17P45, RP11-34E5.4, OR9A4, MMEL1, RPL18AP14, RPL26P34, OFD1P15Y, RP11-389O22.5, RP11-341D18.6, DEFA4, MTCYBP22, CISD1P1, RP1-102G20.2, RPL7P2, KCTD9P3, ITLN1, NPM1P41, RP11-155G14.1, RP11-227H15.7, HNRNPA3P4, RP13-228J13.5, RP11-126M14.1,
AC104076.2, RPL36P20, SEZ6L, CPN1, RPS7P5, PIP, MEIG1, RP11-234N17.1, ATP5PDP1, RP4-612B18.1, PMM2P1, AP000797.1, CIB3, BCLAF1P1, HNRNPA1P25, RPL23AP21, RPL7P27, RP1-22N22.1, RP3-329A5.1, RP11-463H24.1, HSPE1P6, RP11-151H2.3, DTX1, CCDC89, COX6B1P3,
UNC93B6, CACNA1B, PSMA6P1, BLACE, RP5-827C21.1, WASF4P, RP11-176H8.3, RPL13AP2, KLF2P2, AC104308.2, EBF2, ATP6V1G2-DDX39B, RP11-59H7.1, RP11-449H3.2, NPM1P38, HBB, RP11-55K22.2, MTND3P12, KRT8P10, RP3-521E19.3, FABP5P3, LGALS12, RP11-507E23.1, TMEM233, MTCO2P2,
TCP1P1, RP11-253E3.1, FNDC5, SSX13P, PDCL3P4, C10orf53, RP11-724O16.1, KCNQ3, RPS24P16, RPL14P3, RPL3P10, AC090804.1, TERB2, PCDHB19P, NXNL1, ACRBP, AC018463.5, RP11-177C12.1, C10orf105, CFAP90, PF4, CX3CR1, USP50, RP11-548H18.2, MUSTN1,
RP11-537I16.2, RP11-327P2.7, SUGT1P2, RP11-157F20.1, ARGFXP1, DRC5, SH2D1B, PPP1R42, UPF3AP3, FRG1EP, BDP1P, ENPP5, UBXN10, FAM163A, GPX7, FDPSP2, GLT1D1, C11orf21, RPL7AP31, RPL4P4, HNRNPCP4, RPS15AP6, SVBP, GAPDHP70, CD1D,
PIGFP2, RPS24P8, ZNF223, FSCN3, OSTN, CLC, CIMAP3, TDRD1, BANK1, TBX19, MCUB, SLC22A16, RP11-1012A1.7, TUBBP1, TRPC5, CHRNA2, ZNF211, CDK20, SELP, FNDC3CP, CTC-421K24.1, XXBAC-BPG541D20.6, CERKL, RP11-108B14.4, RTP4,
CCDC7, OR6R2P, RPL3P9, BOLL, RP11-343B5.1, RP11-219I21.1, MOG, SLURP1, FAM124B, IL9R, CYSLTR2, NPM1P23, C5, AGR3, ANO7L1, AGO4, SEC63P1, PLA2G10, BRAFP1, RPS2P44, IL19, KCNH7, ABRA, CAPSL, SDR16C6P,
RP1-179N16.3, RTN1, SIRPB2, RP11-364L4.1, AL135791.1, RPL32P29, NAP1L2, RP11-36C20.1, LNX1, KIT, ANKRD30BP2, MTCYBP23, CTC-512J14.5, MAP10, CD247, ACY3, RBMY2FP, PRDM16, CRISP2, GLULP3, RNF130, IKZF1, RP4-635E18.9, SPRR2E, RP11-686D22.7,
GUCY1A1, PLBD1, GRK3, RP5-874C20.8, PAOX, IL2RB, ECT2L, CNTN3, ZIC1, FCER1A, AC006042.8, BRMS1L, PLPP7, SULT1A4, HMGB1P11, IQCK, RPL7AP30, TRDC, MRPL1, TPMTP1, TAF1L, SPAG17, FAM133DP, TSKS, SH2D3C,
VPREB3, AC138645.2, PELI2, JMJD7, RP11-118F2.2, CLNK, IGHVII-23-1, CFAP300, RP5-935K16.2, MMP13, AFF3, XXBAC-BCX360G3.2, XXBAC-BPG554J19.2, DMRT1, KCNA2, RP3-445O10.1, RNF135, PGM2, KLK13, RP11-193E15.4, ROPN1L, CTAGE11P, OMA1, RP11-380G5.3, GLS2,
REM2, TMEM242, DNAAF11, RP11-218F4.2, CD3E, FPGT-TNNI3K, POU2F2, PRPF18, CD200R1, AC016894.1, S1PR3, CCDC74B, LPAR6, RPLP1P6, RPL21P71, RPS20P24, EIF4E3, GET1, RPL34P17, AC015688.3, G6PC1, RP11-481E4.1, NPM1P37, TMPRSS11E, RPL7P24
